Disease: epidermolysis bullosa simplex 1C
Species: Homo sapiens
Database: Alliance of Genome Resources disease annotations
Description: An epidermolysis bullosa simplex that is characterized by skin blistering that begins anytime between childhood and adulthood and is usually limited to the hands and feet and that has material basis in heterozygous mutation in the keratin-14 gene (KRT14) on chromosome 17q21.
Identifier: DOID:0080510
Synonyms: Acral Form EBS; EBS1C; Epidermolysis Bullosa of Hands and Feet; epidermolysis bullosa simplex 1C, Weber-Cockayne type; epidermolysis bullosa simplex localized type; epidermolysis bullosa simplex Weber-Cockayne type
Parent terms: is a autosomal dominant disease; is a epidermolysis bullosa simplex
Evidence codes: IAGP association of genotype and phenotype

Associated genes (1):
- KRT14 (keratin 14): implicated, IAGP
